# Thyroid cancer medullary

Organism: Homo sapiens
Source: Enrichr library Rare Diseases AutoRIF Gene Lists
Set type: genes associated with a disease
Resource: https://amp.pharm.mssm.edu/geneshot/

Genes (124):
CDKN1A, PTH, CEACAM5, RET, EGF, KDR, SST, BAX, NF1, CSK, TRH, PGLS, STAT3, ASCL1, HGF, ANG, MKI67, KRAS, NODAL, PDGFRB, ERBB2, CCK, SSTR2, GAL, MAL,
FAP, POMC, REN, RBP3, GLP1R, CALCA, BRAF, POLE, FLT3, LIF, APC, MARCO, BCR, PTEN, VIP, KIT, MSC, CA2, CD34, HIF1A, BCL2L1, MTOR, PRL, GFRA1, NPY,
BAD, PTGS2, DICER1, SRC, PCNA, TG, CD44, TTF1, SCT, TLE5, PIK3CA, CD4, SSTR1, PROM1, TSHR, PAX8, MOS, SDHC, ITCH, SDHB, HTT, TYR, PAPPA, CRH, TPO,
AXL, CASP3, MEN1, FOXE1, CASP8, NRAS, OAT, CHGA, BRCA2, HRAS, ABO, CDKN1B, IAPP, SDHD, CTNNB1, SMS, FAS, MVD, VEGFA, NOTCH1, HABP2, LGALS3, NTRK1, BRCA1, CDKN2C,
MYC, HP, GAN, BCL2, FGFR1, CHUK, NKX2-1, FOS, TP53, EGFR, VHL, CDKN2A, CASR, GDNF, CCNB1, ARC, GRP, ALK, AKT1, SSTR5, TERT, CGA, PIP, RB1
